# FENPROPIMORPH

Organism: Homo sapiens
Source: Probes & Drugs

Targets (4):
- TMEM97 (transmembrane protein 97): cellular pActivity 6.07
- KCNH6 (potassium voltage-gated channel subfamily H member 6): biochemical pActivity 10.3
- SIGMAR1 (sigma receptor chaperone 1): biochemical pActivity 10.1
- EBP (EBP cholestenol delta-isomerase): biochemical pActivity 7.52
